Disease: diffuse midline glioma, H3 K27-altered
Species: Rattus norvegicus
Database: Rat Genome Database disease ontology annotations
Description: A histone mutated tumor that is characterized by loss of histone H3 p.K28me3 (K27me3) methylation and located throughout the midline structures of the central nervous system. Methylation loss may be due to p.K28M (K27M) mutation in one of the histone H3 isoforms (H3.1, H3.2, or H3.3), overexpression of EZHIP, or mutation of the EGFR gene.
Identifier: DOID:0080684
Parent terms: is a high grade glioma
Evidence codes: ISO sequence orthology

Genes annotated directly (34):
- Asxl1 (ASXL transcriptional regulator 1): ISO from ClinVar PMID:20880116
- Samd9 (sterile alpha motif domain containing 9): ISO from ClinVar PMID:25741868
- Acvr1 (activin A receptor type 1): ISO from ClinVar PMID:19085907
- Frg1 (FSHD region gene 1): ISO from ClinVar PMID:27571888
- Eif1ax (eukaryotic translation initiation factor 1A, X-linked): ISO from ClinVar PMID:27993330
- Nbn (nibrin): ISO from ClinVar PMID:25741868
- Kit (KIT proto-oncogene receptor tyrosine kinase): ISO from ClinVar PMID:19865100
- Fgfr1 (Fibroblast growth factor receptor 1): ISO from ClinVar PMID:24880341
- Lztr1 (leucine zipper like post translational regulator 1): ISO from ClinVar PMID:17576681
- Pole (DNA polymerase epsilon, catalytic subunit): ISO from ClinVar PMID:25741868
- Msh3 (mutS homolog 3): ISO from ClinVar PMID:25741868
- Nras (NRAS proto-oncogene, GTPase): ISO from ClinVar PMID:12727991
- Ptch2 (patched 2): ISO from ClinVar PMID:25741868
- Dicer1 (dicer 1 ribonuclease III): ISO from ClinVar PMID:24728327
- Idh1 (isocitrate dehydrogenase (NADP(+)) 1): ISO from ClinVar PMID:25741868
- Palb2 (partner and localizer of BRCA2): ISO from ClinVar PMID:25085752
- Ptpn11 (protein tyrosine phosphatase, non-receptor type 11): ISO from ClinVar PMID:11992261
- Max (MYC associated transcriptional regulator X): ISO from ClinVar PMID:11031250
- Vhl (von Hippel-Lindau tumor suppressor): ISO from ClinVar PMID:10102622
- Chek2 (checkpoint kinase 2): ISO from ClinVar PMID:25741868
- Tert (telomerase reverse transcriptase): ISO from ClinVar PMID:23348503
- Atrx (ATRX, chromatin remodeler): ISO from ClinVar PMID:21666679
- Pten (phosphatase and tensin homolog): ISO from ClinVar PMID:24705250
- Pik3r1 (phosphoinositide-3-kinase regulatory subunit 1): ISO from ClinVar PMID:19962665
- Cdh1 (cadherin 1): ISO from ClinVar PMID:25741868
- Notch1 (notch receptor 1): ISO from ClinVar PMID:22006338
- Tp53 (tumor protein p53): ISO from ClinVar PMID:10411893
- Atm (ATM serine/threonine kinase): ISO from ClinVar PMID:25741868
- Sdha (succinate dehydrogenase complex flavoprotein subunit A): ISO from ClinVar PMID:1492653
- Pik3ca (phosphatidylinositol-4,5-bisphosphate 3-kinase, catalytic subunit alpha): ISO from ClinVar PMID:15016963
- Mutyh (mutY DNA glycosylase): ISO from ClinVar PMID:12606733
- Nf1 (neurofibromin 1): ISO from ClinVar PMID:15060124
- Pdgfra (platelet derived growth factor receptor alpha): ISO from ClinVar PMID:24705251
- Egfr (epidermal growth factor receptor): ISO from ClinVar PMID:25741868
